# spindle

Organism: Arabidopsis thaliana
Source: Gene Ontology annotations
Aspect: cellular component
Evidence codes: HDA high-throughput direct assay; IBA biological aspect of ancestor; IDA direct assay; IEA electronic annotation; IMP mutant phenotype

The array of microtubules and associated molecules that forms between opposite poles of a eukaryotic cell during mitosis or meiosis and serves to move the duplicated chromosomes apart.

Genes annotated directly (39):
- EB1B (end binding protein 1B): located in, HDA PMID:15469496
- MAP65-1 (microtubule-associated proteins 65-1): is active in, IBA | located in, HDA PMID:15469496; IDA PMID:22443289; IEA
- CDC48 (cell division cycle 48): located in, IDA PMID:18660433
- EB1C (end binding protein 1C): located in, HDA PMID:15469496; IEA
- AT2G28620 (P-loop containing nucleoside triphosphate hydrolases superfamily protein): located in, IDA PMID:17652157; IEA
- AT5G18700 (kinase family with ARM repeat domain-containing protein): is active in, IBA | located in, IDA PMID:19268593; IEA
- GCP4 (GAMMA-TUBULIN COMPLEX PROTEIN 4): located in, IDA PMID:22427335; IEA
- MAP65-4 (microtubule-associated protein 65-4): is active in, IBA | located in, HDA PMID:15469496
- GIP2 (mitotic-spindle organizing 1B-like protein (DUF3743)): is active in, IBA | located in, IEA
- MAP65-8 (microtubule-associated protein 65-8): is active in, IBA | located in, HDA PMID:15469496
- PRF1 (profilin 1): located in, HDA PMID:15469496
- AUR3 (ataurora3): located in, HDA PMID:15469496
- SKP1 (S phase kinase-associated protein 1): located in, IDA PMID:11387208; IEA
- AT3G15220 (Protein kinase superfamily protein): located in, HDA PMID:15469496
- AT3G44050 (P-loop containing nucleoside triphosphate hydrolases superfamily protein): is active in, IBA | located in, IDA PMID:33751090
- MAP65-2 (microtubule-associated protein 65-2): is active in, IBA | located in, IDA PMID:22443289
- SPC98 (spindle pole body component 98): located in, IDA PMID:22427335; IEA
- FASS (tonneau 2 (TON2)): located in, HDA PMID:15469496
- AUG1 (HAUS augmin-like complex subunit): located in, IDA PMID:21750235; IEA
- AUR1 (ataurora1): located in, HDA PMID:15469496; IEA
- MYB3R-4 (myb domain protein 3r-4): located in, IDA PMID:33632892
- FH6 (formin homolog 6): located in, HDA PMID:15469496
- APC2: located in, IDA PMID:14508008
- SUN2 (SAD1/UNC-84 domain protein 2): located in, HDA PMID:15469496
- GIP1: is active in, IBA | located in, IEA
- MAP65-5 (microtubule-associated protein 65-5): is active in, IBA | located in, HDA PMID:15469496; IEA
- RAC3 (RAC-like 3): located in, HDA PMID:15469496
- AUG3 (HAUS augmin-like complex subunit): located in, IDA PMID:21750235; IEA
- ROP1 (RHO-related protein from plants 1): located in, HDA PMID:15469496
- TTN7 (Structural maintenance of chromosomes (SMC) family protein): located in, IDA PMID:15972315; IEA
- AFH14 (Formin Homology 14): is active in, IBA | located in, IDA PMID:20709814
- MOR1 (ARM repeat superfamily protein): located in, IDA PMID:12198497; IEA
- AT3G10180 (P-loop containing nucleoside triphosphate hydrolases superfamily protein): located in, IDA PMID:39414927
- HBT (CDC27 family protein): located in, IDA PMID:17944809
- TPX2: located in, IMP PMID:18941054; IEA
- ARAC1 (RAC-like 1): located in, HDA PMID:15469496
- PAD1 (20S proteasome alpha subunit PAD1): located in, IDA PMID:11387208
- AUG6 (HAUS augmin-like complex subunit): located in, IDA PMID:22505726; IEA
- CUL1 (cullin 1): located in, IDA PMID:11387208; IEA

Genes annotated directly: is active in, IBA (8):
AT2G45500 ATMAP65-6 ERH3 GCP2 MAP65-7 MAP65-9 PLE TUBG1

Genes annotated directly: located in, IEA (44):
ARLA1A, ARLA1B, ARLA1C, ARLA1D, AT1G52191, AT1G69400, AT2G21980, AT2G24970, AT2G29590, AT2G36200, AT2G37420, AT3G01015, AT3G16175, AT3G45850, AT4G11990, AT4G22860, AT5G07170, AT5G15510, AT5G37478, AT5G44270, AT5G62240, ATK1, ATZW10, AUG4, AUG5,
AUG7, AUR2, BUB3.1, BUB3.2, BUBR1, CLASP, IQD5, KAC1, MAD2, MAP70-1, MPS1, MRH2, QQT1, QQT2, RANGAP1, RANGAP2, SPR1, WYR, ZWI

Further genes annotated to more specific terms (20):
AT1G18550, AT1G20570, AT1G61000, AT2G37070, AT2G42230, AT2G43990, AT3G43610, AT3G53320, AT3G57890, AT3G60660, AT4G21820, AT5G17410, ATK5, AUG2, CCP1, EB1a, emb1427, ESP, MAD1, NEDD1

Identifier: GO:0005819
Parent terms: is a intracellular membraneless organelle; part of microtubule cytoskeleton
Child terms with annotated genes: spindle pole (20); aster (1); spindle microtubule (29); spindle midzone (8); mitotic spindle (17)
